Organism: Homo sapiens
Source: Enrichr library Rummagene transcription factors
Set type: gene sets mined from supplementary tables of open-access papers
Resource: https://rummagene.com/

Genes (15):
TLR3, NLRC5, CMPK2, TNFRSF14, EXOC3L1, HELZ2, PLEKHA4, PIK3AP1, UBD, DTX3L, PARP14, SAMD9L, OASL, PARP10, PRRG4

Set: PMC8789288-elife-73137-supp3.xlsx-Gene List Comparisons Top 100-IRF1 - IFNg Shared Unique From ISG Screen IRF1
Study: PMC8789288
